Transcription factor: HHEX (hematopoietically expressed homeobox)
Species: Homo sapiens
Database: ChEA3 tissue library, urinary
Content: genes co-expressed with the factor in samples of this tissue

Co-expressed genes (300):
ECSCR, CDH5, MYCT1, TNFSF18, ROBO4, ICAM2, ADGRL4, CLEC14A, GRAP, DIPK2B, KDR, PECAM1, FGF16, ITGA5, PGF, EDN1, FAM124B, MFNG, TNFRSF10C, PRR29, BCL6B, PLXND1, APLN, FAM43A, RHOJ,
AFAP1L1, HSPG2, ANKRD1, GNG11, CEACAM21, RGS4, LUZP6, DYSF, ACVRL1, MCAM, CD93, LYVE1, FKBP1A, ECE1, S1PR1, PEAR1, STEAP1B, GRK5, HHIP, RP11-432I13.5, BMP6, F2R, GIMAP1-GIMAP5, SRPX, ADAMTS18,
FLI1, FAM78A, TXNDC5, ESM1, ESAM, CYTL1, SEMA6B, SOX7, DLL4, SH2D3C, MYLK2, JAM3, ATG4A, PIGY, EGFL7, RASIP1, SOX30, HYAL2, TIE1, RPS4XP4, PCDH12, CLEC1A, ANKRD30BP3, CAV1, CSGALNACT1,
CCDC188, MMP1, SHE, ENG, CDK17, SH2B3, MSMP, NUAK1, AC073621.2, PALD1, TRIML1, PREX1, PTX3, NRP2, RP11-693N9.2, ARHGEF15, EEF1A1P13, THBS1, PALMD, PDE2A, CAVIN3, RP13-401N8.3, PALM2AKAP2, RALA, GIMAP8,
CNRIP1, GNAI2, SEC14L1, LRRC70, LTBP2, GIMAP6, CCN2, TSPAN18, PCDHGA12, EXOC3L1, SERPINE1, TRAM2, SULF2, ARHGAP31, GIMAP4, SLC35E4, HTR1B, TSPAN11, PXDN, CASP12, TM6SF1, CALHM4, TNFSF4, ANGPT2, ANXA2P2,
PROCR, VAT1, ARRB1, RGS3, TMEM255B, GDPD5, CD99, PRSS23, DOCK4, PLOD1, UBTD1, CAVIN2, CAPN11, EXOC6, RPS6KA2, PARVB, SDR42E1P1, CD34, RP11-208G20.2, ABI3, PPM1F, SYNJ2, IL6STP1, BMX, TRPV2,
CALCRL, GASK1B, GNGT2, MSN, NMT2, LYL1, CUBNP2, LAMA4, VAMP5, GLCE, APOLD1, HECW2, F2RL2, RP11-318K12.3, TSPAN15, CLDN5, OR1L8, SLC29A1, EHD2, FAM219A, CYP2AC1P, ANXA2P3, RP11-432I13.6, ADAM15, MARCHF3,
SWAP70, RP11-231C14.8, JAK1, VWF, ACTR1A, MAP3K3, CDK2AP1, PTP4A2P2, FGD5, ACE, TCF15, RP11-298A10.1, MTND4LP5, CETP, COL4A1, PSAT1P3, ZNF366, TGFBR2, RASA3, FLT4, N4BP3, MAPRE2, CCNYL1, TAL1, PDIA5,
THSD1, MTX1LP, EHD4, LIMS1, PDGFB, RPL29P33, NECAP2, GALNT6, IFNA20P, TRBJ2-3, HLX, PKIG, TIPE3, GRAPL, XXYLT1, MAP4K4, ZNF521, OR5AK4P, ARSJ, UACA, ITPRIP, CAVIN1, NOG, MSL3, PPIAP29,
ARHGAP17, RP1-199J3.5, PSPHP1, TRAV8-5, RP4-576H24.4, EFEMP1, VASH1, MARCHF4, MYO5BP1, CPNE2, RALB, STAB1, NRROS, TNFRSF10D, PAPSS2, TP53I11, LDHAP1, CFL2, TGFBRAP1, PCDHGA11, ANKRD33, BST1, EPHX4, EIF2B2, CALHM5,
DKK3, TMSB4XP8, DIPK1B, CHST1, WARS1, VWFP1, ARAP3, HBEGF, CCL2, TRBJ2-2P, HSPD1P16, LATS2, LIMS4, FES, SIRAL1, RP11-95M15.2, PRAG1, C8orf58, MCTP1, RPL9P7, ATP1B3, CH17-296N19.1, DNASE1L1, TM4SF18, TEK,
CD59, ERG, JCAD, AC255361.1, CRIM1, TUBB6, DUSP14, AC073325.2, RFTN1, SUSD5, ADAMTSL1, EEF1A1P28, LUZP1, MYO5A, CDK2AP2P2, DEGS1, UBE2J1, ALPK3, CABLES1, ATOSB, CNTNAP3P2, CHST7, RGS7BP, RGMB, IPO11
